Relations of Homo sapiens MMD2 in curated interaction databases, through Pathway Commons

MMD2 interacts with ASGR2 (IntAct/BioGRID) [PMID 32296183]; CD79A (IntAct/BioGRID) [PMID 32296183]; CREB3L1 (IntAct/BioGRID) [PMID 32296183]; FAM209A (IntAct/BioGRID) [PMID 32296183]; LMNA (BioGRID) [PMID 24623722]; SGPL1 (IntAct/BioGRID) [PMID 32296183]; SSMEM1 (IntAct/BioGRID) [PMID 32296183]; TMEM14B (IntAct/BioGRID) [PMID 32296183].